Organism: Homo sapiens
Source: miEAA, NPInter mature

microRNAs (6):
hsa-miR-376c-3p, hsa-miR-455-3p, hsa-miR-376b-3p, hsa-miR-218-1-3p, hsa-miR-376a-3p, hsa-miR-665

microRNA set: NONHSAG047667
